# actin filament binding

Organism: Candida tropicalis MYA-3404
Source: Gene Ontology annotations
Aspect: molecular function
Evidence codes: IEA electronic annotation

Binding to an actin filament, also known as F-actin, a helical filamentous polymer of globular G-actin subunits.

Genes annotated directly (3):
- MYO2 (myosin 2): enables, IEA
- MYO5 (myosin 5): enables, IEA
- SAC6 (fimbrin): enables, IEA

Identifier: GO:0051015
Synonyms: F-actin binding
Parent terms: is a actin binding; is a protein-containing complex binding
